# peptide cross-linking

Organism: Mus musculus
Source: Gene Ontology annotations
Aspect: biological process
Evidence codes: IMP mutant phenotype; ISO sequence orthology; ISS sequence or structural similarity; TAS traceable author statement

The formation of a covalent cross-link between or within protein chains.

Genes annotated directly (2):
- Tgm3 (transglutaminase 3, E polypeptide): involved in, TAS PMID:15740639; ISS; ISO
- F13a1 (coagulation factor XIII, A1 subunit): acts upstream of or within, IMP PMID:15507206 | involved in, ISS; ISO

Genes annotated directly: involved in, ISO (19):
Anxa1, Col3a1, Csta1, Csta2, Csta3, Cstdc4, Cstdc5, Cstdc6, Dsp, Evpl, Ivl, Loricrin, Sprr1a, Sprr1b, Stfa1, Stfa2, Stfa2l1, Stfa3, Tgm2

Identifier: GO:0018149
Parent terms: is a protein modification process
Child terms with annotated genes: isopeptide cross-linking (1)
